sequence-specific DNA binding
Nakaseomyces glabratus CBS 138, Gene Ontology annotations

Binding to DNA of a specific nucleotide composition, e.g. GC-rich DNA binding, or with a specific sequence motif or type of DNA e.g. promotor binding or rDNA binding.

Identifier: GO:0043565
Synonyms: sequence specific DNA binding
Parent terms: is a DNA binding
Child terms with annotated genes: telomeric repeat DNA binding (2); sequence-specific double-stranded DNA binding (25)
Aspect: molecular function
Evidence codes: IDA direct assay; IEA electronic annotation; IGI genetic interaction; ISS sequence or structural similarity

Genes annotated directly (4):
- CBF3D: enables, IGI with SGD:S000004778 PMID:10398347; ISS PMID:10398347
- CBF1 (Cbf1p): enables, IDA PMID:11438645
- PDR1 (drug-responsive transcription factor PDR1): enables, IDA PMID:21131438
- STE12: enables, IGI with SGD:S000001126 PMID:14622417

Genes annotated directly: enables, IEA (11):
- GLN3 (nitrogen-responsive transcriptional regulator GLN3)
- CAGL0J04400g
- CAGL0G01782g
- CAGL0D00462g
- CAGL0D03608g
- CAGL0B00242g
- CAGL0J03608g
- CAGL0F08195g
- CAGL0I00902g
- CAGL0L06776g
- CAGL0H03443g

Further genes annotated to more specific terms (25):
AMT1, AP1, CAGL0A02695g, CAGL0B03553g, CAGL0D01012g, CAGL0F04939g, CAGL0F06237g, CAGL0F08151g, CAGL0G06666g, CAGL0I06688g, CAGL0J09878g, CAGL0J11792g, CAGL0K12628g, CAGL0M05159g, CEP3, CTF13, MCM1, NDC10, PDC2, RLM1, SKN7, SWI6, TBF1, THI3, YKU70
